Organism: Homo sapiens
Source: ChEA3 tissue library, cervix
Content: genes co-expressed with the factor in samples of this tissue

Co-expressed genes (300):
ZNF625, EPB41L5, ZNF256, MAL2, CSNK1A1, PAX8, LINC00431, FABP5P7, CREB1, TMEM265, ZNF415, BMS1P10, SGMS2, FOXA2, CLCA3P, IVL, ANO1, COCH, RAB27B, ARK2N, CSNK2A1, C3orf38, ZNF702P, TUBBP5, ATP10D,
ZNF845, PRSS3, GJB6, EHBP1, ARL2BP, ZNF718, CERS6, CTNNBIP1, GJB5, ZNF525, FOXD1, MOCS1, THSD1, NLRP3P1, FHOD3, FAM91A1, RNASE7, HOXA1, MGAT2, MAP9, SCEL, SH3BGRL2, IFT70A, AC027612.6, SH3BP1,
DPY19L4, CCND2, ANKRD6, DENND6A, MALL, RCAN3, KIAA1549L, RP11-27I1.4, GNB4, CT62, CXorf49, CXorf49B, ZNF410, LRRC8B, ANKEF1, GPR15LG, FGF11, STX6, ERICH2, PCDHA12, CDH1, MNAT1, GPN1, RP11-794P6.2, CARD11,
GNPNAT1, ANKRD40, HOXB4, EHHADH, C21orf91, CALM1, SMOC2, SYNJ2BP, ABTB3, RPL7L1P1, GJB4, RP11-618P13.1, OGFRL1, ZNF137P, RP11-255H23.2, RAB18, CTD-2583A14.9, ZNF140, MARK1, TTC6, OVOL1, STARD13, UGT1A6, TMED7-TICAM2, P2RY1,
PSPC1P1, FLG, MED27, SPOPL, RP11-453E17.3, HOXB2, ANXA8L1, CTD-3105H18.16, YTHDF3, RP11-611L7.2, PCGF3, HOXA9, RAET1L, ZNF28, CRISPLD1, YAP1, BPI, SMURF2, ZFP90, ANKRD18EP, ENTPD3, HMGN2P36, ZNF608, ZNF736, SPTLC1P1,
ZNF883, ZNF569, NXPH3, RP11-146B14.1, FRMD4A, ANKRD20A2P, ZNF23, STN1, RNF2, TFCP2L1, CSNK2A3, C6orf47, FSIP1, KIAA0040, RP11-423H2.1, MFAP3L, TMEM191A, RP11-402P6.9, CBY1, ERVMER34-1, KLHL5, RP11-204M4.2, WDR89, ETNK2, SOCS2,
RAMP2, MTURN, ADIRF, ZNF322, OR1H1P, NALCN, SYT16, RP11-611O2.3, LRRC7, NBPF3, HSD17B3, HOXA3, TTC5, ZNF658, UBE2Q2, ZNF420, ZNF649, MRPS31P4, ZDHHC20, KDM4D, NT5C1B, MOB1A, TBC1D14, AC098826.5, KCNIP4,
TP53TG3D, NTAQ1, NBPF26, KCTD11, NGFR, RP11-507K12.1, PLD5, CSNK1G1, PRIM2, TEX21P, NCK2, MAX, CUL5, TACR2, ROCK1P1, AC244489.1, UNC119B, RP11-1223D19.2, STX17, AP003419.11, RP1-152L7.5, SPATA20P1, SAA1, MIPEP, ZNF32,
VEPH1, AC092573.2, API5, RPL23AP7, HMGN2P8, TPTE2P1, SCAMP1, RP11-160C18.2, GAS6, HOXB3, RP11-113D6.10, BRMS1L, RP11-475I24.9, TMEM256-PLSCR3, UGT2B7, TP53TG3, RP11-309L24.4, HNRNPA1P62, ZNF337, SYNJ2BP-COX16, KIZ, THBS4, SMAD1, GNRHR, INPP5A,
MTRF1L, PARG, ZNF57, RASA4DP, FAM90A1, RP13-512J5.1, ZNF404, RP11-15H20.8, HDAC9, CTD-2666L21.1, ROCK1, ERICH3, IQUB, STARD5, HSD3BP5, AC093616.4, OR2C3, HOXA4, RP11-146E13.5, KIAA1191, LCE3D, TET1, REP15, TMEM260, RP11-848P1.9,
SLC6A17, RP11-344E13.1, TTC3P1, AC093724.2, PIP4P2, BBOF1, IDS, FAM91A3P, RPL23AP49, CKS1BP7, IFNWP19, RP11-248C1.3, SMURF1, ZFP92, RGS5, RIOX1, RP11-211G3.2, SALL2, ELK3, CYP4F25P, RPL23AP2, CDC42EP3, RPSAP41, FREM1, SCN3A,
CA3, BMS1P3, LINC03124, PLPPR5, TNNI3K, OR10AB1P, CYP4F22, CH17-13I23.3, CAVIN2, HAS2, ERLEC1P1, RP11-17M15.2, TPTEP1, ZNF512, SBSN, ENHO, NEFL, SCN9A, ZNF468, BMS1P7, PTCHD3P1, AC092835.2, FAM90A26, RP11-478C6.2, MTTP

Transcription factor: ZNF699 (zinc finger protein 699)
